PTGER4 (Homo sapiens): relations recorded in curated interaction databases

PTGER4 interacts with ACTN4 (IntAct/BioGRID) [PMID 28298427]; ACY3 (IntAct/BioGRID) [PMID 28298427]; ANAPC7 (IntAct/BioGRID) [PMID 28298427]; ARRB1 (IntAct/DIP/BioGRID) [PMID 16432186]; ARRB2 (BioGRID) [PMID 11418617]; ATXN10 (IntAct/BioGRID) [PMID 28298427]; BIN1 (IntAct/BioGRID) [PMID 28298427]; BNIP1 (IntAct/BioGRID) [PMID 28298427]; CDPF1 (IntAct/BioGRID) [PMID 28298427]; CFAP298 (IntAct/BioGRID) [PMID 28298427]; CRADD (IntAct/BioGRID) [PMID 28298427]; CRY2 (IntAct/BioGRID) [PMID 28298427]; CTNND2 (IntAct/BioGRID) [PMID 28298427]; DPF1 (IntAct/BioGRID) [PMID 28298427]; DST (IntAct/BioGRID) [PMID 28298427]; EHMT2 (IntAct/BioGRID) [PMID 28298427]; FEM1A (BioGRID) [PMID 16424369]; GJC2 (IntAct/BioGRID) [PMID 28298427]; HMOX1 (IntAct/BioGRID) [PMID 28298427]; HMOX2 (IntAct/BioGRID) [PMID 28298427]; HOPX (IntAct/BioGRID) [PMID 28298427]; KLC1 (IntAct/BioGRID) [PMID 28298427]; NISCH (IntAct/BioGRID) [PMID 28298427]; NUBP2 (IntAct/BioGRID) [PMID 28298427]; NUP153 (IntAct/BioGRID) [PMID 28298427].
PTGER4 interacts with PDLIM1 (IntAct/BioGRID) [PMID 28298427]; PMPCB (IntAct/BioGRID) [PMID 28298427]; PPP1R3F (IntAct/BioGRID) [PMID 28298427]; PRDX1 (IntAct/BioGRID) [PMID 28298427]; PSEN1 (BioGRID) [PMID 19407341]; PSMC1 (IntAct/BioGRID) [PMID 28298427]; PTPRA (IntAct/BioGRID) [PMID 28298427]; RNF220 (IntAct/BioGRID) [PMID 28298427]; RTF2 (IntAct/BioGRID) [PMID 28298427]; SLBP (IntAct/BioGRID) [PMID 28298427]; SLC39A8 (IntAct/BioGRID) [PMID 28298427]; SND1 (IntAct/BioGRID) [PMID 28298427]; SPP1 (IntAct/BioGRID) [PMID 28298427]; SRC (IntAct/DIP/BioGRID) [PMID 16432186, 23242524]; ST13 (IntAct/BioGRID) [PMID 28298427]; SUGT1 (IntAct/BioGRID) [PMID 28298427]; TMEM161A (IntAct/BioGRID) [PMID 28298427]; TRAP1 (IntAct/BioGRID) [PMID 28298427]; VIRMA (BioGRID) [PMID 29507755]; VSTM2A (IntAct/BioGRID) [PMID 28298427]; WDR19 (IntAct/BioGRID) [PMID 28298427]; ZNF337 (IntAct/BioGRID) [PMID 28298427].